Set: PMC506920 F6
Species: Homo sapiens
Database: Enrichr library PFOCR Pathways 2023
Study: PMC506920
Set type: genes read from a pathway figure of a published paper
Resource: https://pfocr.wikipathways.org/

Genes (10):
CDC45 CDC6 CDC7 CDK2 MCM2 MCM3 MCM5 MCM6 MCM7 ORC2
